Vascular Diseases
Rattus norvegicus, miEAA, miRWalk Diseases mature

microRNAs (6):
- rno-miR-145-5p
- rno-miR-208a-3p
- rno-miR-21-5p
- rno-miR-221-3p
- rno-miR-222-3p
- rno-miR-31a-5p
